spermine synthase activity
Arabidopsis thaliana, Gene Ontology annotations

Catalysis of the reaction: S-adenosylmethioninamine + spermidine = 5'-methylthioadenosine + spermine.

Identifier: GO:0016768
Parent terms: is a transferase activity, transferring alkyl or aryl (other than methyl) groups
Aspect: molecular function
Evidence codes: IDA direct assay; IEA electronic annotation; IMP mutant phenotype

Genes annotated directly (2):
- ACL5 (S-adenosyl-L-methionine-dependent methyltransferases superfamily protein): enables, IDA PMID:10944107
- SPDS3 (spermidine synthase 3): enables, IDA PMID:12220656; IDA PMID:17560575; IMP PMID:26905725; IEA
